Mis6-Sim4 complex
Gallus gallus, Gene Ontology annotations

A protein complex that forms part of the inner kinetochore, which is involved in the loading of the centromeric histone h3 variant CENP-A onto centromeres and in centromere specific heterochromatin formation. The complex contains about 12 proteins, of which two are known as Mis6 and Sim4 in S. pombe and CENP-I and CENP-H in human.

Identifier: GO:0031511
Synonyms: Mis6-Mal2-Sim4 centromere complex; Sim4 complex
Parent terms: is a protein-containing complex; part of inner kinetochore
Aspect: cellular component
Evidence codes: IBA biological aspect of ancestor

Genes annotated directly (1):
- CENPO (centromere protein O): part of, IBA
